Organism: Rattus norvegicus
Source: PathWhiz, Enrichment Map gene sets
Note: members projected from human orthologs

Genes (19):
- Pank1 (pantothenate kinase 1)
- Pc (pyruvate carboxylase)
- Bpgm (bisphosphoglycerate mutase)
- Slc25a11 (solute carrier family 25 member 11)
- Gpi (glucose-6-phosphate isomerase)
- Galm (galactose mutarotase)
- G6pc1 (glucose-6-phosphatase catalytic subunit 1)
- Tpi1l2 (triosephosphate isomerase 1 like 2)
- Pgm1 (phosphoglucomutase 1)
- Pck1 (phosphoenolpyruvate carboxykinase 1)
- Aldoa (aldolase, fructose-bisphosphate A)
- Slc2a2 (solute carrier family 2 member 2)
- Eno1 (enolase 1)
- Fbp1 (fructose-bisphosphatase 1)
- Mpc1 (mitochondrial pyruvate carrier 1)
- Hk2 (hexokinase 2)
- Slc37a4 (solute carrier family 37 member 4)
- Pgam2 (phosphoglycerate mutase 2)
- Mdh2 (malate dehydrogenase 2)

Pathway: Triosephosphate Isomerase Deficiency
Identifier: PW000539
